# MYB88 binding targets

Organism: Arabidopsis thaliana
Source: Plant Cistrome DAP-seq (O'Malley et al. 2016)
Assay: DAP-seq on native, methylated leaf genomic DNA
Peaks: 8528
Target rule: peak summit from 1,000 bp upstream to 200 bp downstream of the gene start

Genes with a peak near their start (2778):
TAS1A, AT3G62285, AT4G33500, EMB2804, FSD3, AT5G06755, AT2G17140, PrfB3, EDD1, AT5G23690, AT1G69430, AT1G32920, DUT1, AT1G62333, AT1G11920, SUS2, AT1G56710, AT4G14490, AT4G25550, FTSH1, AT4G16790, AT3G17090, AT3G52742, TBL13, AT4G21250,
AT1G06560, HTA13, SK13, AT1G01230, CNX3, AT5G64401, RARE1, AT5G54370, AT5G03452, AT2G02600, APG10, DGL1, PPa5, AOP3, PRP39, AT3G11280, EGY1, AT1G71530, TBL36, AT1G02160, AT1G16350, MIR166a, AAP6, AT1G15150, PKT4,
AT2G19340, MHX, SRS2, AT5G16930, MES16, MIOX2, TRS120, PK3, EIP9, XW6, AT5G02220, AGL56, AT2G19350, AT3G27050, AT1G79240, SNRK2.1, AT1G11500, CCR4, AT5G51310, MBF1B, GLCAK, NIA2, AT3G19540, AT5G02740, AT1G48900,
AT3G09550, RP2, PyrD, PYL7, NAC077, ALG3, MSH6, CBSX4, ARI15, AT5G08690, AT1G03570, AT3G17530, PMDH2, AT1G14930, AT1G32172, AT4G02120, AT5G51195, AT5G65950, AT2G27090, AT3G29195, AT5G29210, AT1G10590, FKBP12, AT1G76240, AT4G39560,
AT3G22450, AT1G15320, RS31a, AT2G31981, AT2G26160, RABH1c, AT3G50835, AT3G18940, AT3G55780, PSAL, AT4G02740, AT5G25240, CRF6, HDG7, AT2G37480, AT4G00040, AXR4, AT2G48130, AT1G52930, AT4G03610, AT3G01830, PEX11D, AT1G77880, AT1G02480, PIA1,
AT2G22110, AT1G18070, AT1G14160, SPPL5, BUG22, AT3G17140, AT1G69170, AT4G31240, AT3G10190, AT1G03260, AT3G24190, MES1, AT2G47120, AT5G67090, CID5, AT3G04160, RFNR1, AT4G34540, COPT2, AT1G77932, AT3G49720, AT1G16100, SYN1, AT1G24510, AT4G23930,
AT3G19055, AT1G21150, AT3G19630, ENP, AT5G24879, AT3G26950, AT1G23830, AT3G54625, AT3G07400, AT4G26410, AT5G25990, SUFE2, AT3G01720, AT4G00590, AT1G34315, AT2G45730, NHX6, AT3G06280, PIRL1, PGSIP8, AT5G05240, AT1G12080, AT3G07720, AT2G42920, AT4G32340,
AT4G11770, AT5G08750, AT3G03140, CRF8, FDM3, AT2G47310, RTFL7, AT4G00090, ISI1, AT1G02700, GA2OX6, AT4G32272, ELF4, AT3G25855, AT5G65533, AT3G01572, CFM3B, AT1G49640, AT4G33170, AT1G77890, PRA1.F4, AT5G67010, AT4G24300, MRL7-L, AT1G79060,
AT5G14260, AGP13, AT4G08867, ERD2, AT5G07572, TBL18, MGL, AT1G01880, CYP71B32, CID13, AT4G22120, HVA22K, AT3G51265, KAB1, AT3G23840, AT5G55055, AT5G54375, AT1G30880, APT5, AT2G04830, AT4G38781, AT1G44830, POP1, AT5G18030, CYP97B3,
AT2G44770, AT5G09830, AT2G19970, AT3G03610, SDG14, AT5G33300, FBX2, AT3G59020, AT1G76840, PDC3, ATK5, ROPGEF4, AT5G09380, DEAR2, AT1G18470, CI51, GolS5, DRT112, AT4G35150, ATUBC2-1, AT1G11640, EX1, AT1G49690, AT1G68875, AT4G09965,
AT5G40250, AT1G04590, AT1G61770, AT5G19440, CYP71A28, CNGC16, AT2G37035, AT1G31920, AT5G66710, AT4G02040, AT2G43300, AT3G52765, AT2G42975, SPL2, AT3G48810, RIC7, AT3G49100, AT3G26130, CYCB1;4, AT4G31615, AT4G21926, AT1G51540, UGT76C2, ERF10, AT3G28990,
KIWI, AT1G49680, AT1G30930, AT2G33550, AT4G02760, AT4G39672, AT4G16710, AT4G14740, AT3G08750, AT2G18721, AT5G20890, AT3G49820, AT1G28140, AT3G49540, AT1G15810, AT2G42180, AT2G45590, AT4G23970, COR15A, PGN, TOC33, CTF18, AT4G39235, BZIP25, AT2G34730,
AT2G39530, AT4G32440, MET1, AT3G62450, IREG2, EXO70H3, AT2G38680, AT2G42190, AT3G07810, TED3, EHD1, FLA13, DBE1, AT5G14850, TIP2;3, GTE3, PEX1, AT5G58640, SIB2, AT1G28760, AT5G64160, AT1G77060, CRA1, AT2G18100, CESA1,
AT2G25690, AT5G03430, CLT1, BSK10, PREP2, AT1G49420, AT5G04810, AT5G52960, LAP2, AT4G26450, ARLA1D, AT4G18070, EC1.5, PLDEPSILON, AT5G19350, AT1G12380, AMR1, RHD4, AT3G58480, LARP1b, AT3G16330, AT4G28564, AT1G28040, AT1G02110, AT1G50290,
AT3G50230, AT3G25580, AT4G29020, AT2G46290, AT4G38225, AT3G01730, RPSAb, AOAT2, AT3G13700, AT3G61763, AT1G01400, AT4G36130, AT1G14450, AT5G56900, SKD1, AT4G37895, AT1G79970, AT2G20820, AT4G24880, SHL1, AT3G21660, MEF3, AT4G39580, ELF9, VHA-C3,
AT4G20340, AT2G40081, TRA2, OEP6, BPS3, ENODL2, PMD1, AT3G62360, AT3G12170, PAR1, AT5G27120, LSF1, AT4G25719, AT1G71290, AT1G73950, AT1G31530, AT3G09590, AT1G25360, AT4G39955, AT5G58160, AT5G22140, AT1G16750, AT3G21100, CYP81D2, AT5G58720,
AT3G51171, AT4G33180, MIPS1, AT3G04500, AMSH2, AT3G17780, ELM1, AT5G14700, AT4G24030, AT5G58100, AT5G13620, AT5G58150, AT1G06980, TGH, AT2G38544, PIP2;4, RAD4, NQR, CPK15, AT1G11690, AT2G43890, PERK12, TRM5, AT5G25630, AT1G55070,
SEP1, AT5G12440, AT2G48121, AT3G57940, AT4G05040, AT3G19230, AT1G21500, AT5G01175, JAZ10, XIA, AT3G51570, AT5G54970, GLT1, AT1G33290, AT1G68300, AT2G24390, AT3G44050, ENODL18, AT3G15220, AT3G01340, AT5G19800, AT4G32960, AT1G15165, AT4G05497, AT5G19570,
BT4, AT3G62140, AT2G38500, HTB9, UND, AT1G03350, HK5, AT1G04420, AT4G14104, ABCI11, AT5G63290, SMU1, AT3G63480, SUC5, AT4G14520, PTAC6, ASE2, AT5G11550, OVA1, AT5G65290, AT3G41768, ETL1, PERK15, AT2G06000, ARPN,
AVP1, AT5G49555, AT3G48120, AT3G06670, UPP, AT1G20410, NF-YB11, AT1G74330, AT3G01520, PnsL2, AT4G30090, HLECRK, NAC089, MEE48, AT3G29635, AT2G30560, AT1G09330, PROPEP3, AT5G62065, AT1G76140, LTA3, AT4G33380, NAGK, AT1G74050, AT2G21530,
CXXS2, AT2G44860, AT3G02330, AT1G01490, AT1G72190, BIG, AT4G01925, TAF4B, EDA9, CLPP5, YLS8, AT5G24190, LBD4, AT3G44950, AT3G26990, TH1, MTO3, EIF2, AT2G48075, AT5G01700, AT1G22651, AT3G21781, AT1G11970, AT4G22460, GG1,
DGAT3, RPS5A, ERF9, AAE5, BAP1, AT4G01865, AT1G36050, HOS15, NEDD1, AT5G04520, WRI4, BG_PPAP, AT2G27850, PUM22, AT5G10690, AT2G28460, AT1G23580, AT3G19780, XRCC3, MRH2, CYP71, AT5G07230, AT5G25800, AT4G04925, AVA-P2,
AT5G62330, PYD4, HSFB3, BUBR1, AT5G52330, AT1G26180, AT4G38650, AT5G18540, AT4G27595, AT5G61310, CYCD3;2, WRKY68, AT5G53230, MOS6, AT4G27395, AT3G59540, AT3G47000, ATPC2, RGS1, AT1G65200, FLN1, AT5G54660, GSTF8, AT2G40420, AT5G02730,
AT-HSFA5, AT2G45750, AT2G03180, AT4G38780, AT3G51238, RPT1A, AT5G65180, LpxD1, AT1G73050, AT1G68670, MRPL11, VAMP712, AT5G13610, AT2G47410, TSC10B, AT4G15715, AT5G62650, AT5G58480, AT1G74060, AT4G17860, AT3G06160, AT4G28000, LOX6, AT5G60548, AT4G30350,
SCAMP3, AT3G50570, Cand7, AT4G33905, SNF7.1, AT2G33509, AT1G06720, FLA1, VTE1, AT3G02880, DHAR1, AT5G59480, AT5G03745, AT4G18692, UBC9, AT4G25900, COP13, AT3G12870, BPG2, AT5G05550, AT4G27810, AT3G43750, CPA, DEL1, AT5G08230,
PPCK2, ACR11, AT1G76994, BGAL14, AT4G24644, MLO15, AT4G35380, AT2G23110, AT3G28580, MRL7, NIP3;1, AT3G11285, PR1, AT2G25200, AT4G24310, SYN3, PRP3, AT5G17350, AT1G06540, SPX2, AT3G25795, AT3G17670, AT1G58060, AT5G67200, AT1G09730,
AT3G01940, SD3, AT1G80610, AT2G46230, AT2G37585, AT3G04350, AT2G35730, AT1G80320, AT4G16980, AT4G04260, AT1G04030, AT1G13360, AT5G21378, SDH2-1, SAG18, AT5G01910, AT5G09710, AT1G50660, RAB1A, Y14, OCT4, AT2G18840, AT5G41680, OHP2, AT1G16930,
RAD54, SLP2, SPP, AT3G21490, AT2G27930, ATL8, AT2G41905, SRS, AT4G39300, PP2-B10, TOM22-I, AT2G36140, AT5G67510, AT3G14960, Tic20-II, YSL5, AT3G47010, CMPG2, AT3G57280, KAK, AT2G01130, AT1G78790, AT1G14345, CaS, AT5G56530,
AT3G49480, EMB3142, AT3G63540, AT2G44870, PUM4, RR10, ORA47, AT4G22860, AT3G07590, AT4G21903, AT1G68220, UBQ6, AT3G47080, AT5G65535, GulLO5, ADC2, AT4G05350, AT1G17520, AT1G11630, AT3G18050, AT5G53590, AT3G60910, AT1G60570, AT1G14210, BCAT3,
MED19A, AT5G09240, BUB3.1, GRIK2, EMB975, AT3G63360, AT5G03660, ATMAP65-6, AT1G69000, Fes1B, AT5G65440, MAP1B, AT5G27560, AT1G72340, AT3G32040, UCNL, AT3G03130, MTN1, AT4G03600, AT3G51950, AT5G12850, EMB2813, AT2G45520, ARF10, AT3G25270,
PHYB, AT1G65760, AT1G74730, ML4, AT3G60960, AT4G31430, AT3G53140, AT1G14800, AT5G14240, AT1G79030, DIC3, AT5G58450, SVR3, AT3G58110, AT1G15170, AT2G21187, GAE3, ALA2, AT3G61947, AT3G55710, AT4G15890, AT2G39650, AT3G06640, CRF5, AT5G39880,
AT5G63680, AT3G48800, PP2-A4, COL5, PTR1, OLEO1, AT5G11490, FUS12, PRA1.B3, AT1G55800, TLP8, AT4G28330, NTRC, AT5G35940, AT1G16000, AT5G55125, AT1G10770, AT4G38640, CPNIFS, AT4G12280, AT5G48335, CRK26, AT1G68400, RDUF2, AT4G40030,
AT5G03560, AT3G55900, AT4G25660, AT4G34035, AT2G30020, ATS1, LSP1, AT1G25420, SEP3, AT1G79160, AT1G07310, AT5G67220, HAP2, ATA1, FH19, AT5G09560, AT4G36050, AT3G52040, AT5G60090, AT2G43230, AT5G23680, ABCG15, AT3G08960, AT2G45820, RRP41,
AT4G16060, AT1G06265, AT5G25640, AT5G42146, UNE10, EDA8, AT5G10340, AT1G55890, AT2G36885, AT1G68980, AT3G55485, AT2G28680, GRF8, LTP5, AT1G06880, AT3G01516, AT2G06002, AT2G28540, AT5G65370, AT4G26400, PSAO, rps15ab, AT4G27530, CAT7, AT2G43800,
AT4G12290, EMB3143, BPC5, XXT3, PYRD, LAX1, QQT1, AT2G41760, AT1G58150, AT4G37230, AT1G55820, RSW3, UBP19, AT5G54240, AT3G14067, FBH2, AT1G06360, SPPL4, AT2G43871, AT2G42770, AT3G03060, AT2G31670, DUF2, AT3G09580, CYP81D5,
CTF2A, AT2G33000, AT1G06100, PG2, AT5G35380, AT2G31610, AT5G01780, AT2G20625, AT1G05925, AT1G59570, AT2G16200, EMB2752, IQD24, AT5G17165, LURE1.2, AT2G39300, AT3G59845, ATHSRP54A, PME1, FUS5, SAMBA, AT1G66900, TET6, AT4G28020, TOZ,
AT2G47850, ARP4, AT3G22290, AT2G43730, AT5G12910, AT3G06630, AT3G23750, AT5G23470, AT5G19700, AT1G43810, AT1G43980, CAM1, AT1G04670, AT3G07760, AT3G51670, TTL1, MYB73, TBL10, FOLT1, AT1G20370, AT5G67410, AT5G01970, AT3G13228, AT2G21725, HB-1,
YSL4, AT4G26310, AT2G01920, POP2, AT4G29310, SVL4, AT4G08730, AT1G02475, AT3G52960, GolS1, OTP82, AT5G50890, EYE, BSK3, GK-1, PEN3, AT5G27970, AT4G17800, AT1G56270, ARF9, AT5G41100, AT4G27390, ITPK1, AT1G49520, AT2G30960,
AT4G25070, AT5G63380, GSL05, AT1G20100, AT2G47115, AT5G11780, EBS5, BPM4, AT5G21222, AT5G15520, AT4G40070, UMAMIT16-psi, UGT76C1, AT5G16420, ASP1, PHB2, AT5G16460, TIP, AT5G22680, CER4, MAD1, NCED5, NAC2, AT4G16970, AT4G24820,
AT2G17860, AT3G15111, AT2G30850, AT3G12460, AT2G34150, JAZ3, CNGC7, AT5G05330, AT3G07440, AT2G01021, AT4G36648, AT5G39870, HWS, ARP, EMB2771, AT3G49210, AT5G26800, AT4G36120, DiT1, AT3G18720, AT3G06700, AT4G36808, AT3G53820, CCMH, BAM1,
U11/U12-31K, AT2G38330, KUP3, AT1G27640, AT3G10986, CZF1, ABI5, AT2G46520, TAPX, AT1G50110, AT1G48698, MYB41, NDC1, AT1G79290, MIR859, AT5G10695, PGSIP6, AT4G39280, PLDALPHA1, MOR1, AT2G38730, AT5G40880, AT2G29150, AT3G53730, AT3G51280,
AT3G62245, AT1G76370, AGD7, KCS7, AT3G17770, AT4G40065, PRD1, AT3G42660, AT2G19740, AT1G56140, AT2G07687, AT3G01705, CMT3, VAP27-2, c-NAD-MDH1, AT1G53610, AT1G68970, AT2G21237, AT1G19210, AT1G70150, AT2G36030, AT1G02040, APP1, RPS17, CAT6,
AT3G12685, ACC2, AT5G41670, AT3G03180, AT3G61680, LYK5, BET9, NADK2, AT3G62710, GSTF9, AT2G46060, AT1G07170, MAP1D, AT1G08400, NACA3, AT1G75640, PI4K GAMMA 1, AT4G13600, emb2734, AT3G63090, AT3G62920, CKA1, XLG2, ICK3, CRK24,
PUR5, MIR390a, AT5G24593, AT3G07200, AT3G22810, FLA14, AT1G14480, AT2G07746, AT5G47160, AT2G03140, AT3G48400, AT2G27270, AT3G49190, AIRP2, ATKDSA2, ATXR6, AT3G52285, MBD6, AT3G19240, PAPS2, MBF1A, AT4G32900, ASG4, ATU2AF35A, YKT61,
GPT, AT2G25870, AT1G73885, ATRAD17, AT2G20635, NUDT22, AT5G11475, AT1G35330, AT5G11700, RLP52, CYP709B2, AT1G50070, AT1G64260, CLPP6, AT1G02870, AT1G07985, U6-1, HO4, AT3G03160, AT2G23120, AT5G13130, OVA9, AT2G46810, SK21, RPL12-A,
AT4G25386, NST-K1, AT3G55910, AT2G44630, AT3G10300, ROPGEF12, AT2G33796, AT1G26170, CYP81D1, AT5G53700, PDLP3, AT5G53588, AT4G17270, AT4G30320, AT1G75335, SK18, AT3G21320, AT4G30970, GBF4, AT3G16940, PPCK1, ARL1, PRA7, AT1G80040, AT4G26860,
AT4G26555, AT3G08920, AT1G23680, AT2G40820, ACYB-2, AT3G41762, AT1G31370, AT5G42960, OPT3, UNE2, AT2G02970, AT5G11310, TBL42, NAC044, BBX16, AT4G31265, AT2G27740, AT1G27480, AT3G15860, AT4G29580, AT4G01000, AT1G77480, ICME-LIKE2, ABCG41, AT5G59060,
GLP7, IQD3, GAPC1, BLOS1, AT1G32580, XLG3, HEMC, FC2, AT3G27910, AT1G17232, AT1G70990, AT2G45720, DEK1, AT3G49950, XRCC2, KEA5, AT1G11930, AT5G26110, BETA-OHASE 1, AT4G24025, AT4G28310, CYCB2;2, NUDT16, AT1G72870, AT1G33330,
HXK3, AT2G02370, DAC, AT5G16410, AT1G74055, BSK1, AT5G04350, ECH2, PROPEP4, AT1G48690, AT2G20920, AT4G03220, AT4G30680, AT5G11480, UMAMIT40, AT2G47680, AT5G03930, AT3G61826, ATHXK4, AT1G15260, AT3G07700, AT3G01202, YLS9, AT5G50880, AT3G57930,
JLO, AT5G41590, PHT3;3, GH9B1, AT5G61412, AT5G16520, AT2G45380, AT5G59990, SKIP3, AT4G15470, AT3G51760, AT5G10710, HEMA2, AT4G30780, AT5G48760, AT5G19070, AT5G24318, AT1G14686, AT3G02820, AT1G75717, AT3G62370, AT5G15070, AT2G43375, AT1G05380, AT5G24240,
MAP65-7, AT5G59070, ISPD, AT3G47040, JAC1, AT4G25210, ERF8, AT4G18501, AT4G34412, AT1G74400, AT1G79510, AT1G13910, SOT16, AT4G35940, GH9B6, AT2G21045, AT3G27180, AT1G69485, AT5G24000, HSC70-1, AT5G61630, AT5G06350, AT2G33510, NdhT, AT3G02810,
THO7, AT4G08550, KEA1, SLD5, AT5G65495, AT3G04310, AT1G34510, AT4G30690, AT5G25625, AT5G48730, AT1G27290, AT5G10460, AT3G24850, AT2G21630, ALB1, AT1G08210, AT3G04330, GTE7, AT5G25750, AT5G58490, AT4G19510, AT2G38695, AT4G33370, CYP89A7, FHIT,
AT1G69460, MES8, CDKC2, AT1G15350, AT5G64820, AT4G30975, EULS3, AT3G04525, AT1G55000, AT1G12855, AT2G27310, AT2G38025, Hsp89.1, AT3G51070, AT5G50230, AT1G02670, AT5G51440, ACBP3, BG1, TRM33, AT1G73160, AT5G13100, AT4G26030, AT2G13422, AT5G18900,
PAA1, AT2G46140, AT5G38680, AT1G80060, AT5G23330, AT3G27250, SIB1, AT5G56810, AT3G51890, FdC2, AT3G54085, SSL3, AT2G45290, AT3G58770, GulLO4, ACP5, AT1G63220, AT1G48150, NBP35, AT1G13030, AT5G22690, AT1G80550, PLC5, AT4G01860, AT2G32130,
TCP17, CYCB1;3, AT4G32700, AT1G74929, CNGC4, AT2G35215, WIN1, AGO6, GPCR, ECT2, AT5G47180, LHB1B1, AT3G21475, AT5G12980, SIR, AT5G23870, AT5G03010, DOF2.4, GRX4, AT1G03890, A/N-InvC, DRM3, RIP3, AT1G48740, DWF5,
AT2G26610, AT1G64583, AT3G06000, AT3G10290, ABP1, AT2G33430, AT1G60560, ZIM, ABAP1, AT3G19900, AT5G22788, AT5G42880, AT2G24460, AT5G14990, AT2G37478, AT5G65205, AT2G27402, AT1G18415, AT5G07610, AT5G10630, NPX1, AT1G13990, AT1G09550, AT3G61550, ATAF2,
SLP1, AT1G09740, AT4G33625, AT4G37280, AT1G65020, AT5G27730, PIN1, MCM2, BETA-UP, AT3G62840, AT4G32600, AT2G19090, AT1G03700, IDN2, AT3G58980, EXPB6, AT3G14060, OFP11, APG8H, AT2G36950, AT1G78760, CDPK6, AT1G64572, AT4G25315, AT5G54365,
AT5G53570, AT2G35480, AT3G11380, AT2G29590, AT4G19480, AT5G47229, MYB88, MEB1, AT1G10980, AT1G07128, AT3G23160, AT5G62770, IMPA-7, AT4G30400, AT3G16310, CYP97A3, AT4G32820, DHAR3, AT5G24450, AT1G27170, LRP1, AT5G03750, AT3G47020, EMB3114, FRO3,
AT1G70600, AT4G01150, AT5G12920, AT4G14170, AT2G38160, AT2G45135, FUT9, EXPA9, DRP3B, PIP1;5, AT3G11620, DHS2, AT2G01010, AT1G30280, PP2-B1, AT1G16480, RPN1B, NF-YA3, AT2G35345, AT1G17620, AT1G32225, AT5G03450, AT5G11230, AT5G24870, AT1G11540,
AT1G31335, AT3G05250, MLP168, ENOC, AT4G32605, AT4G11985, AT1G27530, AT3G25750, MIPS2, MC1, AT3G05725, AT5G46170, AT5G19300, EDA12, APS2, AMT1;4, MSI1, AT5G07090, AT1G79090, AT2G47844, AT3G29305, ERF7, RPA70B, GAPA-2, AT1G05136,
ORTHL, CYP72A8, PAB6, BET10, GR1, AT2G22821, AT3G58690, AT1G80170, AT1G75150, LEP, AT3G63400, AT2G47720, AT5G08680, AT1G53620, AT1G03150, scpl42, AT2G44195, OGG1, AT1G64500, AT2G45920, PEX11E, GLN1;4, AT4G21700, NEET, DL1B,
AT3G01950, AT1G44920, AOX1A, NAT12, AT4G37020, AT1G77770, SLK2, AT3G58600, AT3G21215, AT5G50410, ARF17, AT5G58090, AT1G04150, bZIP16, AT3G07470, NUDT4, AT3G27110, AT4G15520, AT2G22241, AT1G12030, AT3G56890, AT3G15870, APG3, AT3G09860, AT3G47890,
MAP65-9, PUX3, AT5G57330, AT4G40085, AT3G57450, AT1G12960, AT2G29180, AT4G01270, FUS6, AT1G09510, AT5G18525, AT5G07225, CHY1, AT4G18060, AT1G20060, UGT85A4, AT1G22850, AT1G79950, U6-26, AT1G14470, UBP7, FACE2, ATERDJ3A, LBD40, AT3G12320,
AT3G49640, AT2G42720, OFP1, AT3G17150, AT3G09585, ATSTE24, SQE3, NUDT21, CDC20.1, AT2G16510, AT3G08740, AT3G04250, AT1G23570, PMSR2, AT2G47830, CKS2, AT1G62730, AT5G22560, AT2G47630, AT3G24780, AT3G07910, AT1G29320, EXPA4, AT3G12590, LEJ2,
AT1G49245, AT5G15190, AT1G02660, AT3G27825, PAB1, AUR2, AT1G53542, AT1G29195, AT3G14120, AT2G07689, AT5G40270, AT2G18140, AT1G09920, TOM20-1, AT4G34555, AT5G64790, GCS1, AT1G65240, AT5G66550, AT3G18190, UTR1, AT3G02335, OFP14, AT4G29980, AT1G48405,
PSD3, RABA1b, AT5G08670, BBX10, AT3G57785, AT5G45760, AT5G48370, TRB2, AT5G05790, AT5G13880, AT5G13720, AT5G56430, WRKY66, AT3G60380, AT1G73320, AT4G16030, HDA05, AT5G19960, AT4G24204, AT2G20835, DRS1, AT2G01050, SIG4, AT2G46995, AT4G31420,
AT4G21460, AT4G19130, AT5G09430, AT5G45580, PKR2, NHL2, AT2G36130, AT5G26990, AT5G40510, AT5G15510, IPT6, AT1G03730, CYP89A3, LBA1, AT1G17145, RGLG4, AT4G39170, AT4G37483, AT5G13780, EMB2744, AT5G17080, AT2G43540, AT1G03810, AT3G24200, AT1G06030,
AT2G23118, AT4G19150, AT5G27550, AT1G48280, AT5G58520, ZIF1, AT5G07940, AT1G18270, HTR11, TMN7, ATXR2, ACR3, AT1G59885, GSL1, AT3G13980, MRLK, AT1G72030, HCF244, AT3G55690, AT1G53290, BAM7, AT2G47150, PRP1, CGL1, AT3G01961,
AT4G31010, FKBP15-2, PHYD, AT1G53250, AT3G55680, ATVPS33, AT1G68872, Z-ISO, AT5G50940, AT1G06960, AT5G55220, BSU1, GulLO6, AT3G21140, AT3G51560, AT2G21180, AT2G08986, CRF3, AT3G62280, AT4G22830, AT1G15790, AT3G17400, AT3G56740, AT5G57760, AT1G53780,
AT5G66500, 5PTase12, RPE, AILP1, AT1G73875, AT3G61170, CYP707A3, AT1G20065, AT1G06200, AT3G12880, MORF9, AT3G18760, AT3G13227, FRS11, AT4G09970, LTA2, AT5G01350, AT5G60680, AT3G21610, AL4, AT2G17540, APX2, MMT, TAF15b, AT5G65540,
AT1G02180, AT3G55960, AT1G08050, AT3G49200, AT3G23940, CYP71B7, RPL21C, AT1G18540, TIM9, SIK1, AT5G38780, AT3G18235, GPRI1, EM1, ELF5A-1, PYL2, RBE, AT3G13280, PYL12, AT5G25475, GT18, MKK5, AT2G19460, AT5G65360, AT5G22150,
AT5G01320, ALF4, AT1G72950, AT4G11670, AT3G56480, AT4G17210, AT1G64600, AT1G24530, CYCB2;1, AGP1, AT1G33709, ADF3, UCP3, SULTR3;1, EIF4B2, AT2G37930, AT5G51840, AT5G45690, AT1G28060, WAV2, AT2G29710, AT1G76740, GIF3, AT3G56830, AT2G36150,
AT1G20530, NPSN13, AT2G14460, NUA, AT3G21352, ARFA1E, AT3G04960, LACS6, ATOEP16-2, MEF19, AT3G04890, AT5G37040, AT3G48980, AT2G37310, AT5G56325, AT1G12130, ABCB25, FLA10, AT4G19140, AT2G29290, AT4G15885, AT3G02242, AT1G06750, CR88, AT1G66660,
AT1G22080, AT5G38220, AT5G60650, AT3G01210, AT1G48120, FtsHi1, AT5G14560, LBD22, RRP45a, AT4G40042, PSRP5, ATH9, AT2G35830, AT5G04160, AT4G33480, AT3G08570, AT1G25480, GAMMA-TIP, AT2G39795, CRR42, AT1G76910, AT5G15581, AT1G73980, REV1, AT2G19730,
TUB7, AT4G32920, AT5G61865, AT3G63070, AT2G18720, NATA1, ICK5, MYBR1, AT2G36200, MC7, mtLPD1, TPX2, AGP11, AT1G06550, AT5G66050, AT1G28410, AT3G58470, AT1G11700, ACR8, HEN4, AT5G18200, NIC2, PIRL3, MAF1, AT1G08790,
RPL4, AT5G17250, TBL11, AT4G05360, AT2G45610, AT3G02125, AT3G07620, VAD1, LOG9, AT5G60030, AT2G28390, AT2G22060, AT1G48195, PBC1, BMY2, CAX6, AT3G12470, AT4G00610, CRT1b, AT2G36881, AT5G03510, ERL1, HTA7, AT1G73820, AT1G13040,
AT3G02060, NIC3, DTA2, AT3G02670, AT2G41312, CAM3, AT3G19274, AT4G03728, AT1G21610, AT5G62760, RIC3, AT5G03460, PEX13, ATDUF1, IPK2a, AAE18, AT3G07580, UGD1, AT1G79870, HA4, AT3G07890, AT1G30870, EMB1303, APK4, NUDX14,
CDS5, AT4G09630, AT2G29170, CPSRP54, AT1G03270, RDR1, MIR398c, AT1G09280, NAGS1, SEC1A, TPLATE, MSL6, AT4G01915, AT3G02340, AT2G46535, AT5G26200, AT1G19110, RBP45B, ERF4, AT4G28815, AT1G80620, AT1G62981, AO1, AT2G17360, PRA1.E,
AT1G56612, AT3G61540, EMB2369, CHLM, LIG1, AT1G08390, DRT102, PRMT3, AT1G22870, AVA-P4, AT3G26110, AT3G47050, AT2G37320, AT2G04390, PFL, GLX2-4, TPS11, PTAC17, AT4G26095, AT1G02330, CYP89A6, CID12, Cpn60beta2, AT2G01023, OMTF3,
AT4G35589, AT2G42670, AT4G05030, AGL78, AT1G35545, AT1G16450, AT4G01810, AT4G21500, AT2G44580, AT3G21480, AT4G13820, SECE1, AT4G31070, AT5G03920, PUX4, KEA4, AT3G05835, AT2G48090, AT1G74390, AT1G20420, MAP2A, RABA4D, AT3G01325, AT1G64590, AT4G38820,
AT1G16489, AT4G16748, AT4G26870, AT3G61410, AT4G03340, LOX1, BZIP17, AT1G22750, INO80, AT1G02965, AT3G47650, AGL26, HEME2, AT5G12420, TIM, AT4G38050, AT2G45685, EDL3, CYC3B, AT7SL-1, GolS7, AT1G30300, AT5G66120, AT1G12790, AT1G04090,
AT1G19600, AT1G22860, AT4G01090, MGP3, AT2G35540, PDLP7, IMS1, CDC25, AT3G15240, AT4G39470, AT4G01230, SRG3, EMB3108, AT5G57010, AT2G41790, AT1G73340, GID1B, AT1G09995, SCO2, ABCA12, PUR ALPHA-1, ATPXG2, AT3G43740, AT1G60990, MIOX1,
CHIP, AT5G60530, AT1G10652, AT5G58030, GLP5, AT1G06380, ZF2, TIP5;1, AGP15, PUM13, AT4G39700, PMSR3, AT3G28330, CHR17, AT5G01960, AT1G28281, TSPO, AT4G11870, ALDH2C4, CIPK22, AT3G14670, AT2G04378, MUR3, ABCC7, UGP2,
NTMC2T5.2, AT5G16680, AT3G08762, AT5G05370, AT1G75210, SAH7, GYRB2, AT4G38700, AT2G47100, AT5G11710, LP1, EDA4, AT5G20660, AT4G38790, EMB3126, STP9, IRX9, AT4G36190, AT3G13435, AT3G46630, AT1G04171, AT5G49665, AT3G43930, AT5G13970, AT5G24340,
AT2G47640, AT1G35430, AT5G35320, AT1G16445, PYL13, AT4G00525, AT5G01670, AT2G32090, AT5G10525, AT3G43970, GLIP6, AT2G42780, AT1G68140, AT2G27800, AT5G22070, AT5G06750, AKR4C10, BCCP2, AT1G11490, REP, CRSH, EDA6, IAR1, HDA18, AT3G09100,
CAC3, PMEI1, SDR5, AT3G10350, AT5G15060, FIP1, CLASP, AT2G37470, AT1G72530, BARD1, TTL, AT5G05020, AT4G32970, AT3G02080, LCR60, CIPK9, AT3G07195, AT3G29190, ICK6, SNX2b, AT5G57370, AT1G02060, APK3, AT1G75200, AT2G36145,
PAHX, AUR1, AT4G21890, AT2G25970, AT5G62240, ASL5, AT3G05700, AKR2, AT4G28480, AT1G13350, AT2G03410, AT5G56480, AT2G19893, SMT1, SAF1, AT1G24200, AT1G15130, AT3G02500, EMB2654, AT3G08520, TTN1, AT3G57570, SNOR105, AT1G21670, AT1G14590,
FPS2, ABCB3, AT5G06700, PRR1, IAA2, PRS3, AT5G66650, AT4G00342, PSBTN, AT5G27110, AT5G19390, NTRB, AT4G25580, AT5G37010, SAP, AT3G06125, AT1G04140, AT4G33985, ARFA1B, SP1L5, WRKY64, EMB2770, AT5G57410, RIE1, RPL3P,
VAMP724, AT5G60460, PLS, LPA3, AE7, AT5G12880, AT5G42060, COX19-2, CDKD1;3, PIRL2, LTO1, AT1G16740, AT4G27400, ADS4, AT2G27285, AT1G21160, NF-YB2, AT2G23067, AT4G11790, ATOEP16-4, AT1G67325, ARF18, RLP29, AT3G51340, PRK1,
AT1G48190, AT3G25870, TBL1, AT3G22022, AT3G60920, AT3G04360, CPN60A, p24delta5, AT5G14210, AT2G15880, CTF7, AT3G18230, AT2G43550, AT2G05270, AT5G05795, AT4G22160, AT1G62870, EBS3, CYP705A24, AT5G13980, AT5G13845, AT5G65900, NADP-ME4, AT5G27890, MYB109,
VAB2, AT3G56920, ACP1, AT5G27889, iPGAM1, ACD1-LIKE, PERK14, AT2G33680, AT4G00085, AT5G55056, AT1G27470, AT5G58020, AT1G21380, AT1G28090, AT5G53895, NAC032, AT2G32970, ESE2, AT3G51930, AT1G22890, AT4G33080, AT1G09645, WRKY45, AT1G64150, AT5G60010,
AT2G38590, AT2G27730, NAC062, AT4G03435, AT5G54550, CYCD3;3, BGAL10, AT1G74870, AT5G04000, ARIA, AAC1, AT4G01410, AT3G58676, UBC37, SKdZeta, AT3G48660, AT1G06610, MIR774a, AT1G71110, AT1G11960, AT1G19480, XTH5, AT5G57890, AT1G29250, TPPE,
AT5G58330, CNX1, GATA19, OTC, AT1G21350, AT3G06520, ELC-Like, AT5G50900, MSH4, AT3G20640, MAK10, AT5G60240, AT3G56130, CCT1, AT5G63640, TTG2, AT1G63290, AT3G60897, FRO1, NUDT9, AT2G44198, AT3G02420, AT5G56240, AT4G13010, RKD5,
GAD5, AT4G25890, BRCA2B, AT2G01020, AT1G29870, UGT78D2, TOC64-III, KCR2, AT3G17640, AT1G51920, QWRF3, MIR160a, AT3G12030, AT5G03350, AT1G56700, UGT75B1, RUG3, AT3G52120, AT3G61080, AT1G75230, ATB' GAMMA, P5CS1, RABC2A, AT3G48020, AT2G14255,
SHY2, ABCG7, SDP6, HB26, AT2G41120, QWRF6, AT1G59970, ABCG34, AT2G34990, AT3G26580, AT1G24610, AT2G42240, LST8-1, TPS7, bHLH11, AT5G63620, AT4G28230, AT5G41950, AGL93, COP1, AT1G65080, AT1G55880, OTP85, A/N-InvD, PWP2,
ACA4, AT3G58930, AT1G68200, AT3G11150, AT4G31250, AT5G19050, AT1G45000, CIB1, AT4G34750, AT1G65570, AT3G54630, ASG1, MBD7, AT4G20325, AT1G71070, NF-YB13, YCF37, NUP155, AT2G47390, AT5G47400, MES3, AT3G11950, AT4G38215, AT5G65490, AT3G09470,
CYCB2;3, WIT2, AT5G16990, AT4G23330, AT2G35658, AT4G29640, AT5G07360, AT2G42760, AT2G33180, PLC2, AT4G19080, FIO1, AT3G01960, AT4G20040, AT3G04930, AT1G04840, PAO5, ABCG4, AT1G08940, AT4G17453, AT3G09480, CDT1A, MCM3, AT3G17120, NRPC1,
AT3G46950, AT1G80580, AT3G26770, AT1G74300, AT3G56120, AT5G42950, SC3, AT2G20390, AT5G45630, AT4G24860, SULTR4;1, AIP3, PAKRP1, BSM, AT2G47950, AT1G61970, FLA3, AT1G72390, AT2G38250, AT5G37450, AT5G15500, AT4G27610, REN1, AT1G06840, AT1G68907,
DTA4, AT1G78280, AGP14, AT4G10815, IMD2, SR34, AT5G55893, AT5G55830, AT3G50430, XERO1, AT1G56180, AT5G49680, UPL1, TSO2, SEC5B, PEX11C, AT3G49960, SFC, AT1G69470, AT1G52420, AT5G66060, AT3G43583, RBL, AT4G33930, AT5G47590,
AT3G61260, DRB4, GTE8, EIF4B1, PDC2, AT1G79075, AT5G03030, AT1G71865, AT5G58510, AT4G16807, SEC15B, AT5G09300, AT5G07080, AT1G42700, ABCB26, XBAT31, AT3G25577, OLEO3, GAPCP-1, AT2G44735, KOB1, DET2, PRA1.B1, GEM, BZIP49,
AT2G47690, AT3G52730, EMB1793, APC8, AT5G66631, AT2G31141, ALMT6, AT1G14990, AT3G59830, TAFII21, AT2G21300, PFS2, PORB, AT1G55340, AT4G24100, AT5G49760, AT4G24231, VPS20.2, AT3G05560, AT5G66052, AT1G11380, AT1G22960, AT5G24250, AT5G60370, AT1G15825,
MIR852, AT5G41460, AT4G34265, EXPA6, GH9B7, AT1G53760, PTAC13, AT2G37600, AT1G05070, AT5G42110, AT2G46420, AT1G11900, AT4G00600, EXO70A2, CRR41, GRF6, GLYI8, AT2G43386, AT5G53690, AT1G18170, RAD52-2, AT3G61827, AT1G67470, AT1G28070, MYBC1,
ABCC3, AT2G10930, AT3G15180, SK20, AT5G07800, ATG2, AT2G37110, AT3G57440, AT4G00750, AT4G05475, MIR156b, AT5G47190, AT3G56085, AT1G79540, NERD, HAP6, EMF1, MAT3, ETR1, AT5G22490, AT1G28280, AT1G67480, G6PD1, AT1G72020, ZYP1a,
AT1G30740, AT5G42203, AT4G36195, AT4G01310, KLCR3, EXO70B2, KCO3, AT5G10455, EMB1923, AT4G14900, AT4G18250, CJD1, AT3G04750, WRKY28, AT4G29680, AT1G79300, DEG14, MBD4, AT1G79100, AT2G25964, AT1G76954, CM2, AT1G11660, AT1G65070, AT3G26115,
AT4G14100, AT2G30985, AT5G26180, SUMO2, AT5G67550, EHD2, AT3G18240, SKIP2, AT4G39320, NF-YC8, AT2G48100, GCP2, AT3G55060, PDCB5, ORC3, AT5G05450, AT5G11770, CYC1BAT, AT1G12650, DGK2, ICU2, AT3G01820, AT5G63830, AT2G20400, VAMP714,
AT1G75160, RBL6, GYRA, AT3G08680, AT4G36680, HB22, CYCA2;1, AT2G04852, AT2G48080, AT2G44730, AT3G08890, PRA1.B4, AT1G75650, AT5G05960, AT4G19190, AT5G32470, AT3G01185, AT5G16720, AT3G24518, AT5G55100, AT3G19235, AT5G15340, APY2, AT2G47560, AT3G63095,
AT2G42550, AT1G47497, AT3G15357, AT5G13310, AT5G18630, AT3G41979, HR1, AT2G22120, AT1G59960, AT5G01870, AT5G25340, 5PTASE13, AT4G00585, AT5G67020, AT4G17670, PAR2, AT2G22820, AT5G55210, TAF2, TPR15, AT1G80720, AT5G44495, AGP10, AT3G15410, AT2G24380,
HST, AT2G18190, AT2G17010, POLH, GSA2, TRX z, AT4G05490, AT2G36160, BIM2, SERAT1;1, IDA, AT1G13380, AT4G34415, AT2G32020, AT5G46070, FLU, PRP40C, AT3G15585, AT1G79770, AT1G50880, DDB1A, AT3G56020, AT3G43980, ATTRX4, AT1G71280,
AT5G18590, NDB1, AT2G24370, AT5G49400, AT5G64730, AT1G03910, AT1G73090, AT3G13780, AT1G23660, NLM1, AT5G43770, AT5G56960, AT2G36240, FHY1, AT5G01050, ERF14, COG0212, AT4G29630, PLAT3, AT3G55080, J20, MIR156h, AT2G04940, PMSR1, AT3G13226,
AT3G19440, AT5G52815, SWI1, MYB77, AT3G05500, AT5G55060, AT1G23180, AT2G36854, AT1G68950, ARC5, AT1G49170, PRH75, TCP16, sks3, DTX1, AT3G44755, AT1G71870, TGA1, AT1G07615, ALB4, NANA, AT3G11591, AT3G49930, AT2G22320, GFAT,
AT1G27520, AT4G18950, AT2G34530, YLMG1-2, AT3G61825, AT5G67488, AT3G02030, AT5G60840, AT5G14860, AT4G33945, CDC27a, AT2G23100, AT4G32530, RTFL12, AT4G20760, SNOR108, AT3G62900, CDKB2;1, AT5G36210, AT1G31790, AT5G60000, ERF110, SHD, AT4G14500, LRL3,
AT2G07170, NUP1, PQL3

Family: MYB
Product: myb domain protein 88
GEO sample: GSM1925479
